GO Molecular Function Annotations 2015
Organism: Homo sapiens
Source: Harmonizome

CCS, NQO1, SOD1, SOD2, SOD3 (superoxide dismutase activity; Catalysis of the reaction: 2 superoxide + 2 H+ = O2 + hydrogen peroxide. (Gene Ontology, GO_0004784))
C3AR1 (c3a anaphylatoxin receptor activity; Combining with anaphylatoxin C3a to initiate a change in cell activity. (Gene Ontology, GO_0004943))
CYB561, CYBRD1, FRRS1, STEAP3 (ferric-chelate reductase activity; Catalysis of the reaction: 2 Fe2+ + NAD+ = 2 Fe3+ + NADH + H(+). (Gene Ontology, GO_0000293))
ALG2 (glycolipid 6-alpha-mannosyltransferase activity; Catalysis of the transfer of an alpha-D-mannosyl residue from GDP-mannose into lipid-linked oligosaccharide, forming an alpha-(1->6)-D-mannosyl-D-mannose linkage. (Gene Ontology, GO_0033164))
NUDT10, NUDT11, NUDT3, NUDT4 (inositol bisdiphosphate tetrakisphosphate diphosphatase activity; Catalysis of the reaction: inositol bisdiphosphate tetrakisphosphate + H2O = inositol diphosphate pentakisphosphate + phosphate. (Gene Ontology, GO_0052841))
FAH (fumarylacetoacetase activity; Catalysis of the reaction: 4-fumarylacetoacetate + H(2)O = acetoacetate + fumarate + H(+). (Gene Ontology, GO_0004334))
ISYNA1 (intramolecular lyase activity; The catalysis of certain rearrangements of a molecule to break or form a ring. (Gene Ontology, GO_0016872))
DCTPP1 (dctp diphosphatase activity; Catalysis of the reaction: dCTP + H2O = dCMP + diphosphate. (Gene Ontology, GO_0047840))
KYNU (kynureninase activity; Catalysis of the reaction: L-kynurenine + H2O = anthranilate + L-alanine. (Gene Ontology, GO_0030429))
LHCGR (luteinizing hormone receptor activity; Combining with luteinizing hormone (also called lutropin) to initiate a change in cell activity. (Gene Ontology, GO_0004964))
NADSYN1 (nad+ synthase (glutamine-hydrolyzing) activity; Catalysis of the reaction: ATP + deamido-NAD+ + L-glutamine + H2O = AMP + diphosphate + NAD+ + L-glutamate. (Gene Ontology, GO_0003952))
SAE1, UBA2 (sumo activating enzyme activity; Catalysis of the activation of the proteolytically processed small ubiquitin-related modifier SUMO, through the formation of an ATP-dependent high-energy thiolester bond. (Gene Ontology, GO_0019948))
CALCA, RAMP1 (calcitonin receptor binding; Interacting selectively and non-covalently with a calcitonin receptor. (Gene Ontology, GO_0031716))
USPL1 (sumo-specific isopeptidase activity; Catalysis of the hydrolysis of an isopeptide bond between the small conjugating protein SUMO and a protein to which SUMO has been conjugated. (Gene Ontology, GO_0070140))
AKR7A2 (phenanthrene-epoxide hydrolase activity; Catalysis of the reaction: a phenanthrene dioxide + H2O = a dihydrodiolphenanthrene. (Gene Ontology, GO_0019118))
PAOX, SMOX (polyamine oxidase activity; Catalysis of the oxidative degradation or interconversion of polyamines. (Gene Ontology, GO_0046592))
CXCL10, CXCL11, CXCL13, CXCL9, PF4 (cxcr3 chemokine receptor binding; Interacting selectively and non-covalently with a the CXCR3 chemokine receptor. (Gene Ontology, GO_0048248))
NMUR1, NMUR2 (neuromedin u receptor activity; Combining with neuromedin U to initiate a change in cell activity. (Gene Ontology, GO_0001607))
CAMKMT (calmodulin-lysine n-methyltransferase activity; Catalysis of the reaction: S-adenosyl-L-methionine + calmodulin L-lysine = S-adenosyl-L-homocysteine + calmodulin N6-methyl-L-lysine. (Gene Ontology, GO_0018025))
SEMA5A (chondroitin sulfate proteoglycan binding; Interacting selectively and non-covalently with a chondroitin sulfate proteoglycan, any proteoglycan containing chondroitin sulfate as the glycosaminoglycan carbohydrate unit. (Gene Ontology, GO_0035373))
NOL3 (caspase binding; Interacting selectively and non-covalently with a caspase family protein. (Gene Ontology, GO_0089720))
PNPLA3 (mono-olein transacylation activity; Catalysis of the reaction: mono-olein + mono-olein = diolein + glycerol. Mono-olein, also known as mono-oleoylglycerol, is the monoglyceride formed from oleic acid, 9-octodecenoic acid; diolein is also known as dioleoylglycerol. (Gene Ontology, GO_0051264))
UAP1 (udp-n-acetylglucosamine diphosphorylase activity; Catalysis of the reaction: N-acetyl-alpha-D-glucosamine 1-phosphate + UTP = diphosphate + UDP-N-acetyl-alpha-D-glucosamine. (Gene Ontology, GO_0003977))
CHPF, CHPF2, CHSY1, CHSY3 (n-acetylgalactosaminyl-proteoglycan 3-beta-glucuronosyltransferase activity; Catalysis of the reaction: N-acetyl-beta-D-galactosaminyl-(1,4)-beta-D-glucuronosyl-proteoglycan + UDP-alpha-D-glucuronate = beta-D-glucuronosyl-(1,3)-N-acetyl-beta-D-galactosaminyl-(1,4)-beta-D-glucuronosyl-proteoglycan + UDP. (Gene Ontology, GO_0050510))
A2M, ACKR3, CXCR1, CXCR2 (c-x-c chemokine binding; Interacting selectively and non-covalently with a C-X-C chemokine; C-X-C chemokines have a single amino acid between the first two cysteines of the characteristic four cysteine motif. (Gene Ontology, GO_0019958))
VDR (calcitriol binding; Interacting selectively and non-covalently with calcitriol. Calcitriol (1,25-dihydroxycholecalciferol) is the hormonally active form of vitamin D3. (Gene Ontology, GO_1902098))
RNASET2 (ribonuclease t2 activity; Catalysis of the two-stage endonucleolytic cleavage to nucleoside 3'-phosphates and 3'-phosphooligonucleotides with 2',3'-cyclic phosphate intermediates. (Gene Ontology, GO_0033897))
LY96, PTAFR, SCARB1, TLR2, TLR4 (lipopolysaccharide receptor activity; Combining with a lipopolysaccharide and transmitting the signal across the cell membrane to initiate a change in cell activity. Lipopolysaccharides (LPS) are major components of the outer membrane of Gram-negative bacteria, making them prime targets for recognition by the immune system. (Gene Ontology, GO_0001875))
NUDT10, NUDT11, NUDT3, NUDT4 (diphosphoinositol-polyphosphate diphosphatase activity; Catalysis of the reaction: diphospho-myo-inositol polyphosphate + H2O = myo-inositol polyphosphate + phosphate. (Gene Ontology, GO_0008486))
CDS1, CEPT1, CHPT1 (diacylglycerol cholinephosphotransferase activity; Catalysis of the reaction: CDP-choline + 1,2-diacylglycerol = CMP + a phosphatidylcholine. (Gene Ontology, GO_0004142))
